GO0072075 metanephric mesenchyme development
Mus musculus, miEAA, miRWalk GO mature

microRNAs (1):
mmu-miR-124-3p
